Bourneville syndrome
Homo sapiens, Enrichr library Rare Diseases AutoRIF Gene Lists

Set type: genes associated with a disease
Resource: https://amp.pharm.mssm.edu/geneshot/

Genes (104):
ABO, AKT1, AKT1S1, AMT, APC, ATG5, ATM, BAD, BCL2, BDNF, BECN1, BRAF, CA1, CASP3, CCL2, CCNB1, CD34, CD4, CD68, CDK2, CDK4, CDKN1B, CDKN2A, CEACAM5, COIL,
CRTC1, CRTC2, CTNNB1, DDIT4, DEPTOR, EEF2, EGF, EGFR, EIF4E, EIF4EBP1, FGFR3, FLCN, FMR1, FOXO3, GAN, GFAP, GSK3B, HIF1A, IKBKB, IRS1, KIT, KRAS, KY, MAL, MECP2,
MEN1, MITF, MKI67, MLANA, MSC, MTOR, MYC, NF1, NF2, NMI, NODAL, NSF, OGG1, PAM, PCNA, PDK1, PGC, PI3, PIK3CA, PKD1, PKD2, PKHD1, POLE, POMC, PRKN,
PTEN, PTGS2, RAC1, RAP1GAP, RB1, REN, RHEB, RHO, RHOA, RICTOR, RPS6, RPS6KA1, RPTOR, SGCA, SIRT1, SQSTM1, STAT3, STK11, TBC1D7, TFE3, TG, TLE5, TNF, TP53, TSC1,
TSC2, ULK1, VEGFA, VHL
